Organism: Mus musculus
Source: Enrichr library miRTarBase 2017
Set type: experimentally supported targets of a microRNA
Resource: http://mirtarbase.mbc.nctu.edu.tw/

Genes (44):
Acta1, Adarb1, Anxa5, Bdnf, Cdc42, Cdk9, Clcn3, Cpeb1, Ets1, Fn1, Fzd7, Gata4, Gja1, Gtf2b, Hand2, Hdac4, Hes1, Hspa1a, Hspd1, Igf1, Igf1r, Klf4, Map4k3, Mef2a, Meox2,
Mrtfa, Myh6, Myocd, Nfat5, Nppa, Pax3, Pax7, Pola1, Rarb, Rasa1, Rheb, Rnf170, Rps6, Sh3bgrl, Smarcb1, Smarcd2, Srf, Tlx2, Ucp2

Gene set: mmu-miR-1a-3p
